Disease: vitamin K deficiency bleeding
Species: Rattus norvegicus
Database: Rat Genome Database disease ontology annotations
Description: A nutritional deficiency disease that is characterized by easy bleeding due to an inability to form blood clots caused by vitamin K deficiency, occurs most commonly in newborns, and has material basis in deficiency of vitamin K secondary to liver prematurity, lack of vitamin K in a breastmilk diet, largely sterile gut, malabsorption, diarrhea, chronic illness, menorrhagia, chronic kidney disease, and some medications.
Identifier: DOID:11249
Synonyms: deficiency of vitamin K; hemorrhagic disease of newborn; newborn hemorrhagic disease; newborn hemorrhagic diseases; vitamin K deficiencies; vitamin K deficiency
Parent terms: is a hemorrhagic disease; is a Infant, Newborn, Diseases; is a Infant Nutrition Disorders; is a Avitaminosis
Evidence codes: ISO sequence orthology

Genes annotated directly (1):
- Bglap (bone gamma-carboxyglutamate protein): ISO PMID:16869104

Shown not to apply (1):
- Ggcx (gamma-glutamyl carboxylase): no association, ISO PMID:11154138
